Organism: Homo sapiens
Source: Enrichr library Rummagene kinases
Set type: gene sets mined from supplementary tables of open-access papers
Resource: https://rummagene.com/

Genes (53):
- FAM120C (family with sequence similarity 120 member C)
- OR6C74 (olfactory receptor family 6 subfamily C member 74)
- PSMA2 (proteasome 20S subunit alpha 2)
- TMEM175 (transmembrane protein 175)
- CSNK1G1 (casein kinase 1 gamma 1)
- MCTP2 (multiple C2 and transmembrane domain containing 2)
- NUBP1 (NUBP iron-sulfur cluster assembly factor 1, cytosolic)
- INTS6L (integrator complex subunit 6 like)
- ULK2 (unc-51 like autophagy activating kinase 2)
- LCN12 (lipocalin 12)
- NABP1 (nucleic acid binding protein 1)
- PARVG (parvin gamma)
- IRAG1 (inositol 1,4,5-triphosphate receptor associated 1)
- METAP2 (methionyl aminopeptidase 2)
- HS6ST1 (heparan sulfate 6-O-sulfotransferase 1)
- LPL (lipoprotein lipase)
- CNGB1 (cyclic nucleotide gated channel subunit beta 1)
- H2AC8 (H2A clustered histone 8)
- ZNF275 (zinc finger protein 275)
- VPS52 (VPS52 subunit of GARP complex)
- CHD5 (chromodomain helicase DNA binding protein 5)
- ESRP1 (epithelial splicing regulatory protein 1)
- CCDC175 (coiled-coil domain containing 175)
- PRDM6 (PR/SET domain 6)
- CROCC (ciliary rootlet coiled-coil, rootletin)
- CPB2 (carboxypeptidase B2)
- GRID1 (glutamate ionotropic receptor delta type subunit 1)
- DNAJC2 (DnaJ heat shock protein family (Hsp40) member C2)
- SAMD7 (sterile alpha motif domain containing 7)
- MAST4 (microtubule associated serine/threonine kinase family member 4)
- SNX2 (sorting nexin 2)
- SNTB1 (syntrophin beta 1)
- GUCY2C (guanylate cyclase 2C)
- CERS2 (ceramide synthase 2)
- LRRC23 (leucine rich repeat containing 23)
- RAP2A (RAP2A, member of RAS oncogene family)
- RREB1 (ras responsive element binding protein 1)
- TRPC4 (transient receptor potential cation channel subfamily C member 4)
- INTS3 (integrator complex subunit 3)
- TGFBR2 (transforming growth factor beta receptor 2)
- OSBP2 (oxysterol binding protein 2)
- EIF5B (eukaryotic translation initiation factor 5B)
- SLC39A3 (solute carrier family 39 member 3)
- GPR153 (G protein-coupled receptor 153)
- H2AC4 (H2A clustered histone 4)
- AKR1B1 (aldo-keto reductase family 1 member B)
- NAALAD2 (N-acetylated alpha-linked acidic dipeptidase 2)
- BCL2 (BCL2 apoptosis regulator)
- CHD7 (chromodomain helicase DNA binding protein 7)
- PRIM2 (DNA primase subunit 2)
- EBF1 (EBF transcription factor 1)
- POU6F2 (POU class 6 homeobox 2)
- FSIP1 (fibrous sheath interacting protein 1)

Gene set: PMC7299312-pgen.1008601.s017.xlsx-Endo I DM DE association-Unnamed 15 DMPK
Study: PMC7299312
